# ZNF620 (zinc finger protein 620)

Organism: Homo sapiens
Source: ChEA3 tissue library, hematopoietic
Content: genes co-expressed with the factor in samples of this tissue

Co-expressed genes (300):
HES2, SSTR2, ZNF554, TSPAN10, CTD-2521M24.4, ZNF713, ZNF556, CA5A, NME7, RP11-286N22.8, GGT6, GJC1, TRIM73, HAMP, PLPP2, FBXO48, SYNPO2L, PCDHB1, ADAMTS4, RIMS2, GEMIN6, SH2D3A, ZNF471, RPAP2, SCN3B,
TLCD2, NUBPL, RP11-307A17.2, NR1I3, PDE4C, SPIRE2, ADAMTSL3, ZNF382, AC156455.2, OPRD1, DACT3, RP11-111M22.2, AMN1, NPFFR1, GHR, TACC2, WNT9B, IGHVII-30-43, KCNJ5, KB-1980E6.2, SYTL2, PIGR, MOGAT3, MIPOL1, ADAM29,
CH17-60O17.11, IGHVII-44-2D, GSDMB, TYRO3, TSLIG3C, ZNF793, SHISA9, TMEM213, TCF23, MOBP, SYT5, CFAP54, FAM228B, CATSPERG, CNDP1, ZNF716, ZBTB8B, ADGRF1, ZNF429, MDS2, KIR3DX1, CIMIP5, MYO15A, TRPM6, SCD5,
ZNF414, PLEKHD1, DAPK2, GPR157, PEX13, CTC-281F24.3, MYOM3, SLC4A8, PKD1L2, DOCK8-AS1, IYD, CAMK2B, ETFBKMT, CCDC24, FBLIM1, COQ6, KCNH6, NOPCHAP1, CDKL5, SRCIN1, PLA2G4C, RP11-58E21.1, CYP4F11, FAM177A1, EFCAB12,
KIAA1210, GLB1L3, GP2, AC008914.1, KCNG4, CFAP74, TIPE3, GPR85, DISP2, MARVELD3, PROSER3, CHDH, C5AR2, PEX26, PTPN3, CHST6, CFAP251, GPR83, AP002962.1, FAM221A, CHST12, IFT22, SLITRK2, SLC7A14, TRIM16L,
ARPIN, AP4S1, CHST5, CCDC122, WTIP, CTD-2245F17.3, OPA3, TMEM52B, INTU, ZBTB8A, SLC35E3, OR4A14P, CCDC90B, SCIN, RBM22P2, HSD17B2, AAMDC, FRK, KIAA1328, SULT2A1, MGAT4C, BDH1, CTRC, INSYN1, KCNE4,
STAC2, NOS1, TFPI, YIPF4, EMP2, SLC29A4, RP11-536C10.3, CCR4, DENND2A, FARP1, CA6, LASP1NB, DSG3, KCNJ6, ANKS4B, PDE6A, SCRG1, CPAMD8, FBXO27, SLC14A2, SAMD5, P2RX5-TAX1BP3, VGLL3, DRAXIN, PROM2,
PSPN, ERBB2, TNFRSF19, RGMA, TNFRSF9, RP11-217O12.1, DDX25, TRMT9B, RP11-177B4.1, CACNA1A, SHC4, COLEC12, SLC36A2, TEX9, LRTM1, CYP4F8, ZNF483, MRPS17P1, GSDMA, PCDHA9, OR7D2, NUGGC, ZNF969P, DNAAF1, PCDHA4,
ZC3H12D, CFAP221, RP11-44F14.1, PCDHA10, SLC24A2, ADGRG2, KCNK3, HCAR1, ZNF843, ATP10B, PCDHGA6, RP11-153F5.2, RP5-1193P9.2, IGHVII-62-1, RP11-529J17.5, RP11-17E15.1, FXYD6P3, AC005042.1, AC006499.9, AC007322.5, AC008622.1, AC008641.1, AC011380.1, AC012363.1, AC016734.1,
AC018902.1, AC022210.1, AC026449.1, AC055866.1, AC069499.1, AC073130.2, AC091304.1, AC098784.1, AC104581.1, AC105009.1, AC126407.1, AL049872.1, AL138751.1, AL158839.1, AL356135.1, AP001888.1, CR759815.1, CR847794.1, CT476828.15, CT476828.7, CT476828.8, CTD-2031P19.4, GU182354.5, GU182358.3, HCG19P,
IGHD1-1, IGHD1-14, IGHD1-20, IGHD1-26, IGHD1-7, IGHD1OR15-1A, IGHD1OR15-1B, IGHD2-21, IGHD4-11, IGHD4-17, IGHD4-23, IGHD4-4, IGHD4OR15-4A, IGHD4OR15-4B, IGHD5-12, IGHD5-18, IGHD5-24, IGHD5-5, IGHD5OR15-5A, IGHD5OR15-5B, IGHD6-13, IGHD6-19, IGHD6-25, IGHD6-6, IGHD7-27,
IGHV1OR16-2, IGHVIII-22-2, KRT18P53, NMTRS-TGA3-1, RP1-66C13.2, RP11-145M9.2, RP11-157B13.10, RP11-23E10.5, RP11-324E6.8, RP11-395E19.5, RP11-432M8.4, RP11-435I10.6, RP11-467N20.8, RP11-552E4.4, RP6-166C19.17, RP6-166C19.18, RP6-166C19.20, RP6-166C19.23, RPL41P5, TRBD1, TRDD1, TRDD2, TRDD3, TSPY16P, USP9YP22
